Cell type: Layer neuron, Cortex
Species: Mus musculus
Database: CellMarker 2.0
Papers: Astrocyte layers in the mammalian cerebral cortex revealed by a single-cell in situ transcriptomic map. Nature neuroscience 2020 (PMID 32203496)
Tissue: Cortex
Condition: normal

Marker genes (4):
- Bcl11b (B cell leukemia/lymphoma 11B): experiment (PMID 32203496)
- Cux2 (cut-like homeobox 2): experiment (PMID 32203496)
- Foxp2 (forkhead box P2): experiment (PMID 32203496)
- Rorb (RAR-related orphan receptor beta): experiment (PMID 32203496)
